Organism: Mus musculus
Source: DIANA-TarBase v9

Targets supported by HITS-CLIP (12):
Cmtm7, Nsd1, Rps27l, Med13, Cdc50a, Klhdc3, Dock10, Chek2, Lrpprc, Tmem106b, Tgfbr1, Iqgap1

microRNA: mmu-miR-6920-5p
